Organism: Macaca mulatta
Source: Gene Ontology annotations
Aspect: molecular function
Evidence codes: IEA electronic annotation

Genes annotated directly (1):
- EP300 (E1A binding protein p300): enables, IEA

GO term: histone H3K122 acetyltransferase activity
Catalysis of the reaction: acetyl-CoA + histone H3 L-lysine (position 122) = CoA + histone H3 N6-acetyl-L-lysine (position 122).
Identifier: GO:0140908
Synonyms: histone acetylase activity (H3-K122 specific); histone acetyltransferase activity (H3-K122 specific); histone H3-K122 acetyltransferase activity; histone lysine N-acetyltransferase activity (H3-K122 specific)
Parent terms: is a histone H3 acetyltransferase activity
